Organism: Homo sapiens
Source: miEAA, GO Annotations indirect mature

microRNAs (6):
- hsa-miR-145-5p
- hsa-miR-378a-5p
- hsa-miR-579-3p
- hsa-miR-744-5p
- hsa-miR-143-3p
- hsa-miR-191-5p

microRNA set: trehalose metabolism in response to stress (GO:0070413)
